H4C16 (Homo sapiens): relations recorded in curated interaction databases (part 3 of 3)

H4C16 interacts with RIN3 (IntAct/BioGRID) [PMID 32552912]; RING1 (BioGRID) [PMID 30804502]; RIOK1 (BIND/BioGRID) [PMID 15688035, 21081503]; RMI1 (BioGRID) [PMID 30804502]; RMI2 (BioGRID) [PMID 30804502]; RNF113A (BioGRID) [PMID 35819319]; RNF123 (BioGRID) [PMID 29676528]; RNF168 (BioGRID) [PMID 30804502]; RNF169 (BioGRID) [PMID 30804502]; RNF2 (BioGRID) [PMID 21596310, 24457600, 30804502]; RNF20 (BioGRID) [PMID 21443952, 30804502]; RNF208 (BioGRID) [PMID 31862882]; RNF4 (BioGRID) [PMID 29180619, 32521226]; RNF40 (BioGRID) [PMID 30804502]; RNF8 (BioGRID) [PMID 35831895]; RNGTT (BIND) [PMID 15688035]; RNLS (IntAct) [PMID 30456273]; RNPS1 (BioGRID) [PMID 30804502]; RO60 (BioGRID) [PMID 22863883]; RPA1 (BioGRID) [PMID 27248496, 30804502]; RPA2 (BioGRID) [PMID 27248496, 30804502]; RPA3 (BioGRID) [PMID 27248496, 30804502]; RPL10 (BioGRID) [PMID 30804502]; RPL10A (BioGRID) [PMID 30804502]; RPL11 (BioGRID) [PMID 30804502].
H4C16 interacts with RPL12 (BioGRID) [PMID 30804502]; RPL13 (BioGRID) [PMID 30804502]; RPL13A (BioGRID) [PMID 30804502]; RPL14 (BioGRID) [PMID 30804502]; RPL15 (BioGRID) [PMID 30804502]; RPL17 (BioGRID) [PMID 30804502]; RPL18 (BioGRID) [PMID 30804502]; RPL18A (BioGRID) [PMID 30804502]; RPL19 (BioGRID) [PMID 30804502]; RPL21 (BioGRID) [PMID 30804502]; RPL22 (BioGRID) [PMID 30804502]; RPL23 (BioGRID) [PMID 30804502]; RPL23A (BIND/BioGRID) [PMID 15688037, 30804502]; RPL24 (BioGRID) [PMID 22863883, 30804502]; RPL26 (BioGRID) [PMID 30804502]; RPL27 (BioGRID) [PMID 30804502]; RPL27A (BioGRID) [PMID 30804502]; RPL28 (BioGRID) [PMID 30804502]; RPL29 (BioGRID) [PMID 30804502]; RPL3 (BioGRID) [PMID 30804502]; RPL31 (BioGRID) [PMID 30804502]; RPL32 (BioGRID) [PMID 30804502]; RPL34 (BioGRID) [PMID 30804502]; RPL35 (BioGRID) [PMID 30804502]; RPL35A (BioGRID) [PMID 30804502].
H4C16 interacts with RPL36 (BioGRID) [PMID 30804502]; RPL36A (BioGRID) [PMID 30804502]; RPL38 (BioGRID) [PMID 30804502]; RPL39 (BIND) [PMID 15688035]; RPL4 (BioGRID) [PMID 30804502]; RPL5 (BioGRID) [PMID 30804502]; RPL6 (BioGRID) [PMID 30598506, 30804502]; RPL7 (BioGRID) [PMID 30804502]; RPL7A (BioGRID) [PMID 30804502]; RPL7L1 (BioGRID) [PMID 30804502]; RPL8 (BioGRID) [PMID 30804502]; RPLP1 (BioGRID) [PMID 30804502]; RPLP2 (BioGRID) [PMID 30804502]; RPN1 (BioGRID) [PMID 30804502]; RPN2 (BioGRID) [PMID 30804502, 34079125]; RPP38 (BioGRID) [PMID 30804502]; RPRD1B (BioGRID) [PMID 27248496, 30804502]; RPRD2 (BioGRID) [PMID 30804502]; RPS10 (BioGRID) [PMID 30804502]; RPS11 (BioGRID) [PMID 30804502]; RPS12 (BioGRID) [PMID 30804502]; RPS13 (BioGRID) [PMID 30804502]; RPS14 (BioGRID) [PMID 30804502]; RPS15 (BioGRID) [PMID 33961781]; RPS16 (DIP) [PMID 26751069].
H4C16 interacts with RPS17 (BioGRID) [PMID 30804502]; RPS18 (BioGRID) [PMID 30804502]; RPS19 (BioGRID) [PMID 30804502]; RPS2 (BioGRID) [PMID 30804502]; RPS20 (BioGRID) [PMID 30804502]; RPS23 (BioGRID) [PMID 30804502]; RPS25 (BioGRID) [PMID 30804502]; RPS27A (IntAct/BioGRID) [PMID 24502978, 30021884, 30804502]; RPS28 (BioGRID) [PMID 30804502]; RPS3A (IntAct/BioGRID) [PMID 30021884, 30804502]; RPS4X (BioGRID) [PMID 30804502]; RPS5 (BioGRID) [PMID 30804502]; RPS6 (BioGRID) [PMID 30804502]; RPS6KA3 (IntAct/BioGRID) [PMID 31980649]; RPS6KA5 (BioGRID) [PMID 15010469]; RPS7 (BioGRID) [PMID 30804502]; RPS8 (BioGRID) [PMID 30804502]; RRBP1 (BioGRID) [PMID 27248496, 30804502]; RREB1 (BioGRID) [PMID 30804502]; RRM2B (BIND) [PMID 15765097]; RRP1 (BioGRID) [PMID 27248496, 30804502]; RRP12 (BioGRID) [PMID 27248496, 30804502]; RRP15 (BioGRID) [PMID 30804502]; RRP1B (IntAct/BioGRID) [PMID 19710015, 30804502]; RRP7A (BioGRID) [PMID 30804502].
H4C16 interacts with RRP8 (BioGRID) [PMID 30804502]; RRP9 (BioGRID) [PMID 30804502]; RSF1 (BioGRID) [PMID 28855339, 35831314]; RSL1D1 (BioGRID) [PMID 30804502]; RSL24D1 (BioGRID) [PMID 30804502]; RSRC1 (BioGRID) [PMID 30804502]; RTCB (BioGRID) [PMID 27248496, 30804502]; RTN1 (BioGRID) [PMID 33961781]; RTRAF (BioGRID) [PMID 27248496]; RUFY1 (BioGRID) [PMID 36282215]; RUNX1 (BioGRID) [PMID 30804502]; RUVBL1 (IntAct/BioGRID) [PMID 24463511, 29643506, 30804502]; RUVBL2 (IntAct/BioGRID) [PMID 24463511, 29643506, 30804502, 35271311]; RYBP (BioGRID) [PMID 30804502]; SAFB (BioGRID) [PMID 30804502]; SAFB2 (BioGRID) [PMID 30804502]; SAMD1 (BioGRID) [PMID 30804502]; SAMD4A (BioGRID) [PMID 30804502]; SAP130 (BioGRID) [PMID 30804502]; SAP18 (BioGRID) [PMID 30804502]; SAP30 (BioGRID) [PMID 30804502]; SAP30BP (BioGRID) [PMID 30804502]; SAP30L (BioGRID) [PMID 30804502]; SAR1A (BioGRID) [PMID 35844135]; SART1 (BioGRID) [PMID 30804502].
H4C16 interacts with SCAF1 (BioGRID) [PMID 30804502]; SCAF11 (BioGRID) [PMID 30804502]; SCAF4 (BioGRID) [PMID 30804502]; SCARA5 (BIND) [PMID 15765097]; SCD (BioGRID) [PMID 30804502]; SCHIP1 (BIND) [PMID 15688037]; SCML2 (BioGRID) [PMID 27248496, 30804502]; SDCBP (BioGRID) [PMID 30804502]; SEC22B (BioGRID) [PMID 30804502]; SEC23A (BioGRID) [PMID 22863883]; SEC24C (BioGRID) [PMID 27248496]; SEC61B (BioGRID) [PMID 30804502]; SEC63 (BIND) [PMID 15688035]; SEH1L (BioGRID) [PMID 30804502]; SENP2 (BioGRID) [PMID 29969578]; SENP3 (BioGRID) [PMID 30804502]; SEPTIN7 (BioGRID) [PMID 27248496]; SET (BioGRID) [PMID 11163245]; SETD1A (BioGRID) [PMID 27248496]; SETD2 (BioGRID) [PMID 30804502]; SETD7 (BioGRID) [PMID 11779497, 15525938]; SETDB1 (IntAct/BioGRID) [PMID 11959841, 32814053]; SETX (BioGRID) [PMID 30804502]; SF1 (BioGRID) [PMID 22863883, 30804502]; SF3A1 (BioGRID) [PMID 30804502].
H4C16 interacts with SF3A2 (BioGRID) [PMID 30804502]; SF3A3 (BioGRID) [PMID 30804502]; SF3B1 (BioGRID) [PMID 30804502]; SF3B2 (BioGRID) [PMID 30804502]; SF3B3 (IntAct/BioGRID) [PMID 24502978, 30804502]; SF3B4 (BioGRID) [PMID 30804502]; SF3B5 (BioGRID) [PMID 30804502]; SFMBT1 (IntAct/BioGRID) [PMID 17599839, 30804502]; SFPQ (BioGRID) [PMID 30804502]; SFSWAP (BioGRID) [PMID 30804502]; SGF29 (BioGRID) [PMID 30804502]; SGK1 (BIND) [PMID 15688035]; SHANK1 (IntAct/BioGRID) [PMID 30021884]; SHMT1 (BioGRID) [PMID 22863883]; SHPRH (IntAct/BioGRID) [PMID 28514442, 31434570, 33961781]; SHQ1 (BIND) [PMID 15688037]; SIAH1 (IntAct/BioGRID) [PMID 25416956]; SIN3A (BioGRID) [PMID 27248496, 30804502]; SIN3B (BioGRID) [PMID 30804502]; SINHCAF (BioGRID) [PMID 22865885, 30804502]; SIRT1 (BIND) [PMID 15469825]; SIRT2 (IntAct) [PMID 21081649]; SIRT3 (BioGRID) [PMID 31108370]; SIRT6 (BioGRID) [PMID 33961781, 34244565]; SIRT7 (BioGRID) [PMID 16618798, 30804502].
H4C16 interacts with SIX2 (BioGRID) [PMID 30804502]; SIX4 (BioGRID) [PMID 30804502]; SKI (BioGRID) [PMID 30804502]; SKIL (BioGRID) [PMID 30804502]; SKOR1 (IntAct) [PMID 24502978]; SKP1 (BioGRID) [PMID 27248496, 30804502]; SLC16A11 (IntAct) [PMID 28666119]; SLC25A3 (BioGRID) [PMID 30804502]; SLC25A4 (BioGRID) [PMID 30804502]; SLC25A5 (IntAct/BioGRID) [PMID 24502978, 30804502]; SLC25A6 (BioGRID) [PMID 30804502]; SLC27A2 (BioGRID) [PMID 30804502]; SLC27A4 (BioGRID) [PMID 30804502]; SLC37A1 (BIND) [PMID 15345777]; SLC7A5 (BioGRID) [PMID 30804502]; SLF1 (BioGRID) [PMID 30804502]; SLF2 (BioGRID) [PMID 30804502]; SLFN11 (BioGRID) [PMID 33536335]; SLFN5 (BioGRID) [PMID 30804502]; SLTM (BioGRID) [PMID 30804502]; SLX9 (BioGRID) [PMID 30804502]; SMAD4 (BioGRID) [PMID 30804502]; SMARCA4 (BioGRID) [PMID 17274598, 30804502]; SMARCA5 (IntAct/BioGRID) [PMID 11691835, 16917504, 27248496, 30804502]; SMARCB1 (IntAct/BioGRID) [PMID 27248496, 30804502, 31759698].
H4C16 interacts with SMARCC1 (BioGRID) [PMID 30804502]; SMARCD1 (BioGRID) [PMID 27248496]; SMARCE1 (BioGRID) [PMID 30804502]; SMC1A (BioGRID) [PMID 30804502]; SMC2 (BioGRID) [PMID 30804502]; SMC4 (BioGRID) [PMID 27248496]; SMCHD1 (BioGRID) [PMID 27248496, 30804502]; SMN1 (BioGRID) [PMID 19928837, 30804502]; SMN2 (BioGRID) [PMID 19928837, 30804502]; SMNDC1 (BioGRID) [PMID 30804502]; SMU1 (BioGRID) [PMID 30804502]; SMYD3 (IntAct/BioGRID) [PMID 24981860]; SNIP1 (BioGRID) [PMID 30804502]; SNRNP200 (BioGRID) [PMID 30804502]; SNRNP27 (BioGRID) [PMID 30804502]; SNRNP40 (BioGRID) [PMID 30804502, 37689310]; SNRNP70 (BioGRID) [PMID 30804502]; SNRPA (BioGRID) [PMID 30804502]; SNRPA1 (BioGRID) [PMID 30804502]; SNRPB2 (BioGRID) [PMID 30804502]; SNRPC (BioGRID) [PMID 30804502]; SNRPD1 (BioGRID) [PMID 30804502]; SNRPD2 (BioGRID) [PMID 30804502]; SNRPD3 (BioGRID) [PMID 27248496, 30804502]; SNRPE (BioGRID) [PMID 30804502].
H4C16 interacts with SNRPF (BIND/BioGRID) [PMID 15616580, 30804502]; SNRPG (BioGRID) [PMID 30804502]; SNRPN (BioGRID) [PMID 27248496, 30804502]; SNU13 (BioGRID) [PMID 30804502]; SNW1 (BioGRID) [PMID 30804502]; SNX3 (BIND) [PMID 15688035]; SOAT1 (BioGRID) [PMID 30804502]; SOAT2 (BIND) [PMID 15616580]; SOD1 (BIND) [PMID 15345777]; SON (BioGRID) [PMID 30804502]; SP1 (BIND/BioGRID) [PMID 15616580, 30804502]; SP110 (BioGRID) [PMID 30804502]; SP2 (BioGRID) [PMID 30804502]; SPCS2 (BioGRID) [PMID 30804502]; SPDL1 (BioGRID) [PMID 30258100]; SPEN (BioGRID) [PMID 30804502]; SPHK1 (IntAct) [PMID 24759103]; SPOP (BioGRID) [PMID 32905556]; SPRTN (BioGRID) [PMID 33567341]; SPTA1 (BioGRID) [PMID 30804502]; SPTAN1 (BioGRID) [PMID 27248496]; SPTBN1 (BioGRID) [PMID 27248496]; SPTY2D1 (BioGRID) [PMID 30804502, 33961781]; SQOR (BioGRID) [PMID 30804502]; SRBD1 (BioGRID) [PMID 30804502].
H4C16 interacts with SRC (BioGRID) [PMID 33961781]; SRCAP (IntAct/BioGRID) [PMID 24463511, 27248496, 30804502]; SREBF1 (BioGRID) [PMID 30804502]; SRFBP1 (BioGRID) [PMID 30804502]; SRP14 (BioGRID) [PMID 30804502]; SRP72 (BioGRID) [PMID 27248496]; SRP9 (BioGRID) [PMID 30804502]; SRPRA (BioGRID) [PMID 30804502]; SRPRB (BioGRID) [PMID 30804502]; SRRM1 (BioGRID) [PMID 30804502]; SRRM2 (BioGRID) [PMID 30804502]; SRRT (BioGRID) [PMID 30804502]; SRSF1 (BioGRID) [PMID 30804502]; SRSF10 (BioGRID) [PMID 30804502]; SRSF11 (BioGRID) [PMID 30804502]; SRSF2 (BioGRID) [PMID 30804502]; SRSF3 (BioGRID) [PMID 30804502]; SRSF4 (BioGRID) [PMID 30804502]; SRSF5 (BioGRID) [PMID 30804502]; SRSF6 (BioGRID) [PMID 30804502]; SRSF7 (BioGRID) [PMID 30804502]; SRSF8 (BioGRID) [PMID 30804502]; SRSF9 (BioGRID) [PMID 30804502]; SS18L2 (BioGRID) [PMID 30804502]; SSB (BioGRID) [PMID 27248496, 35831314].
H4C16 interacts with SSBP1 (IntAct/BioGRID) [PMID 22453275, 27248496]; SSR1 (BioGRID) [PMID 34079125]; SSR3 (BIND/BioGRID) [PMID 15688037, 30804502]; SSRP1 (IntAct/BioGRID) [PMID 21969370, 24463511, 28514442, 30804502, 33961781, 35271311 and 1 more]; STAG2 (BioGRID) [PMID 27248496, 30804502]; STAR (BIND) [PMID 15765097]; STAU1 (BioGRID) [PMID 30948266]; STEEP1 (BioGRID) [PMID 30804502]; STOM (BioGRID) [PMID 30804502]; STT3B (BioGRID) [PMID 30804502]; SUB1 (BioGRID) [PMID 30804502]; SUCO (IntAct/BioGRID) [PMID 30021884]; SUDS3 (BioGRID) [PMID 30804502]; SUMO1 (BioGRID) [PMID 30804502]; SUMO3 (BioGRID) [PMID 30804502]; SUN2 (BioGRID) [PMID 30804502]; SUPT16H (IntAct/BioGRID) [PMID 24463511, 27248496, 28514442, 30804502, 33961781, 35320725 and 1 more]; SUPT20H (BioGRID) [PMID 30804502]; SUPT3H (BioGRID) [PMID 30804502]; SUPT5H (BioGRID) [PMID 30804502]; SUPT6H (BioGRID) [PMID 30804502]; SUPT7L (BioGRID) [PMID 30804502]; SURF6 (BioGRID) [PMID 30804502]; SUZ12 (BioGRID) [PMID 24457600, 27248496, 30804502]; SVIL (IntAct/BioGRID) [PMID 30021884].
H4C16 interacts with SYDE2 (IntAct/BioGRID) [PMID 30021884]; SYF2 (BioGRID) [PMID 30804502]; SYMPK (BioGRID) [PMID 30804502]; SYNCRIP (BioGRID) [PMID 27248496, 30804502]; SYNE3 (BioGRID) [PMID 34079125]; SYNJ1 (BIND) [PMID 15345777]; TADA2A (BioGRID) [PMID 30804502]; TADA2B (BioGRID) [PMID 30804502]; TADA3 (BIND/BioGRID) [PMID 15688037, 30804502]; TAF1 (BioGRID) [PMID 14731392, 20393127, 27248496, 34056863]; TAF10 (BioGRID) [PMID 30804502]; TAF12 (DIP/BioGRID) [PMID 8598932, 30804502]; TAF15 (BioGRID) [PMID 8598932, 30804502]; TAF1A (BioGRID) [PMID 11163245, 15136563]; TAF1B (BioGRID) [PMID 15136563, 17179179]; TAF1C (BioGRID) [PMID 30804502]; TAF1L (BioGRID) [PMID 30804502]; TAF3 (BioGRID) [PMID 17884155]; TAF4 (BioGRID) [PMID 30804502]; TAF5 (BioGRID) [PMID 27248496, 30804502]; TAF5L (BioGRID) [PMID 30804502]; TAF6 (BioGRID) [PMID 27248496, 30804502]; TAF6L (BioGRID) [PMID 30804502]; TAF7 (BioGRID) [PMID 30804502]; TAF9 (DIP/BioGRID) [PMID 8598932, 30804502].
H4C16 interacts with TAF9B (BioGRID) [PMID 30804502]; TAPBP (BioGRID) [PMID 30804502]; TARDBP (BioGRID) [PMID 30804502]; TASOR (BioGRID) [PMID 30804502]; TBC1D1 (BIND) [PMID 15616580]; TBC1D10B (BioGRID) [PMID 27248496]; TBCD (IntAct/BioGRID) [PMID 30021884]; TBK1 (BioGRID) [PMID 37506885]; TBL1X (BIND/BioGRID) [PMID 12628926, 15601853, 30804502]; TBL1XR1 (BIND/BioGRID) [PMID 12628926, 30804502]; TBL2 (BioGRID) [PMID 30804502]; TBL3 (BioGRID) [PMID 30804502]; TBRG1 (BioGRID) [PMID 30804502]; TBX3 (BIND/BioGRID) [PMID 15616580, 30804502]; TBX5 (BioGRID) [PMID 35182466]; TCERG1 (BioGRID) [PMID 30804502]; TCF19 (BioGRID) [PMID 29042441]; TCF20 (BioGRID) [PMID 27248496, 30804502]; TCF3 (BioGRID) [PMID 30804502]; TCF7L2 (BioGRID) [PMID 30804502]; TCOF1 (BioGRID) [PMID 30804502]; TEAD1 (BioGRID) [PMID 30804502]; TEAD3 (BioGRID) [PMID 30804502]; TECR (BioGRID) [PMID 30804502]; TERF1 (BioGRID) [PMID 30804502].
H4C16 interacts with TERF2 (BioGRID) [PMID 30804502]; TERF2IP (IntAct/BioGRID) [PMID 21044950, 30804502]; TET3 (BioGRID) [PMID 30804502]; TEX101 (IntAct/BioGRID) [PMID 30097533]; TFAM (IntAct/BioGRID) [PMID 22453275, 30804502]; TFAP2A (BioGRID) [PMID 30804502]; TFAP2C (BioGRID) [PMID 30804502]; TFAP2D (BioGRID) [PMID 30804502]; TFAP4 (BioGRID) [PMID 30804502]; TFCP2 (BioGRID) [PMID 30804502, 31501420]; TFE3 (BioGRID) [PMID 30804502]; TFEB (BIND/BioGRID) [PMID 15688035, 30804502]; TFF1 (BIND) [PMID 15019994, 15345777]; TFIP11 (BioGRID) [PMID 30804502]; TFPT (BioGRID) [PMID 30804502]; TGFBR2 (BIND/IntAct) [PMID 15688037, 19088080]; TGOLN2 (BioGRID) [PMID 35696571]; THAP1 (BioGRID) [PMID 30804502]; THAP4 (BioGRID) [PMID 30804502]; THAP7 (BioGRID) [PMID 15561719]; THBS3 (BIND) [PMID 15765097]; THEM6 (BioGRID) [PMID 30804502]; THOC1 (BioGRID) [PMID 30804502]; THOC2 (BioGRID) [PMID 30804502]; THOC3 (BioGRID) [PMID 30804502].
H4C16 interacts with THOC5 (BioGRID) [PMID 30804502]; THOC6 (BioGRID) [PMID 30804502]; THOC7 (BioGRID) [PMID 30804502]; THRAP3 (BioGRID) [PMID 30804502]; TICRR (BioGRID) [PMID 30804502]; TIGD2 (BioGRID) [PMID 30804502]; TIGD5 (BioGRID) [PMID 30804502]; TIMM13 (BioGRID) [PMID 27248496, 30804502]; TIMM50 (BioGRID) [PMID 30804502]; TIMM8A (BioGRID) [PMID 30804502]; TIMM8B (BioGRID) [PMID 30804502]; TIMM9 (BioGRID) [PMID 30804502]; TINF2 (BioGRID) [PMID 30804502]; TJP1 (BioGRID) [PMID 27248496]; TKT (BioGRID) [PMID 27248496]; TLE1 (IntAct) [PMID 24596249]; TLE3 (BioGRID) [PMID 28689657]; TLX3 (BioGRID) [PMID 30804502]; TM4SF4 (BIND) [PMID 15688037]; TMA16 (BioGRID) [PMID 30804502]; TMEM109 (BioGRID) [PMID 30804502]; TMEM201 (BioGRID) [PMID 30804502]; TMEM209 (BioGRID) [PMID 30804502]; TMEM214 (BioGRID) [PMID 30804502]; TMEM237 (BioGRID) [PMID 30804502].
H4C16 interacts with TMEM33 (BioGRID) [PMID 30804502]; TMEM41B (BioGRID) [PMID 30804502]; TMEM50B (BIND) [PMID 15345777]; TMF1 (IntAct) [PMID 24502978]; TMOD1 (BioGRID) [PMID 33961781]; TMPO (BioGRID) [PMID 28902428, 30804502]; TMTC3 (BioGRID) [PMID 30804502]; TNF (BIND) [PMID 15688035]; TNFAIP3 (BIND) [PMID 15688035]; TNFRSF10B (BIND) [PMID 15765097]; TNFRSF1A (IntAct) [PMID 14743216]; TNPO2 (BioGRID) [PMID 27248496]; TOMM70 (IntAct) [PMID 36217030]; TONSL (IntAct/BioGRID) [PMID 27248496, 28514442, 30804502, 33961781]; TOP1 (BioGRID) [PMID 30804502]; TOP2A (BioGRID) [PMID 27248496, 30804502, 35271311]; TOP2B (BioGRID) [PMID 30804502]; TOP3A (BioGRID) [PMID 30804502]; TOPBP1 (BIND/BioGRID) [PMID 15688037, 24239288, 30804502]; TOR1AIP1 (BioGRID) [PMID 30804502]; TOX4 (BioGRID) [PMID 30804502]; TP53 (BioGRID) [PMID 32807901]; TP53BP1 (IntAct/DIP/BioGRID) [PMID 16415788, 17190600, 22373579, 23377543, 23760478, 25579814 and 4 more]; TP53INP1 (BIND) [PMID 15765097]; TPT1 (IntAct) [PMID 27607350].
H4C16 interacts with TPX2 (BioGRID) [PMID 30804502]; TRA2A (BioGRID) [PMID 30804502]; TRA2B (BioGRID) [PMID 30804502]; TRAM1 (BioGRID) [PMID 30804502]; TRERF1 (BIND) [PMID 15688035]; TREX1 (BIND/BioGRID) [PMID 15688037, 30804502]; TRIM23 (BioGRID) [PMID 35844135]; TRIM24 (IntAct/DIP/BioGRID) [PMID 21164480, 21531907, 31753913]; TRIM25 (IntAct) [PMID 22810585]; TRIM27 (BioGRID) [PMID 30804502]; TRIM28 (DIP/BioGRID) [PMID 21531907, 30804502, 32402252]; TRIM29 (BioGRID) [PMID 26095369, 26381412]; TRIM31 (BioGRID) [PMID 34650049]; TRIM33 (DIP) [PMID 21531907]; TRIM37 (BioGRID) [PMID 33194618]; TRIM55 (BIND) [PMID 15765097]; TRIM67 (BioGRID) [PMID 36215168]; TRIP12 (BioGRID) [PMID 27248496, 30804502]; TRIP4 (BioGRID) [PMID 27684187]; TRMT112 (BioGRID) [PMID 30804502]; TRRAP (IntAct/BioGRID) [PMID 24463511, 27248496, 30804502]; TSPYL1 (BioGRID) [PMID 27248496]; TSPYL5 (IntAct/BioGRID) [PMID 24981860, 35772497]; TTC1 (BioGRID) [PMID 22863883]; TTF1 (BioGRID) [PMID 30804502].
H4C16 interacts with TTF2 (BioGRID) [PMID 30804502]; TTN (BioGRID) [PMID 30804502]; TUBA1A (BioGRID) [PMID 30804502]; TUBA1C (BioGRID) [PMID 27248496, 35831314]; TUBA3C (IntAct/BioGRID) [PMID 28514442]; TUBA3D (IntAct) [PMID 28514442]; TUBB (BioGRID) [PMID 27248496]; TUBB2A (BioGRID) [PMID 30804502]; TUBB4B (BioGRID) [PMID 27248496, 30804502, 35831314]; TUBB8 (BioGRID) [PMID 30804502]; TUBG1 (BioGRID) [PMID 23443559, 27248496]; TWIST1 (IntAct) [PMID 21983900, 24525235]; U2AF1 (BioGRID) [PMID 27248496, 30804502]; U2AF2 (BioGRID) [PMID 27248496, 30804502]; U2SURP (BioGRID) [PMID 27248496, 30804502]; UBA1 (BioGRID) [PMID 27248496]; UBA52 (IntAct/BioGRID) [PMID 30021884]; UBB (BioGRID) [PMID 30021884]; UBC (BioGRID) [PMID 30021884]; UBE2I (BioGRID) [PMID 14578449, 30804502]; UBE2O (BioGRID) [PMID 36273042]; UBN1 (BioGRID) [PMID 30804502]; UBN2 (BioGRID) [PMID 30804502]; UBP1 (BioGRID) [PMID 30804502]; UBQLN1 (BioGRID) [PMID 27248496].
H4C16 interacts with UBQLN2 (BioGRID) [PMID 30442662]; UBQLN4 (BioGRID) [PMID 27248496, 30804502]; UBR7 (BioGRID) [PMID 30923315, 34786730]; UBTF (BioGRID) [PMID 30804502]; UCHL5 (BioGRID) [PMID 21800051, 30804502]; UFL1 (BioGRID) [PMID 32807901]; UHRF1 (BioGRID) [PMID 30804502]; UIMC1 (BioGRID) [PMID 30804502]; ULBP3 (BIND) [PMID 15688035]; UQCRH (BioGRID) [PMID 30804502]; URB1 (BIND/BioGRID) [PMID 15345777, 30804502]; URB1-AS1 (BIND) [PMID 15345777]; USF1 (BioGRID) [PMID 30804502]; USF2 (BioGRID) [PMID 30804502]; USF3 (IntAct/BioGRID) [PMID 30021884]; USP14 (BioGRID) [PMID 30425250]; USP15 (BioGRID) [PMID 31952546]; USP16 (BioGRID) [PMID 21090589]; USP18 (BioGRID) [PMID 29285303]; USP3 (BioGRID) [PMID 30804502]; USP36 (BioGRID) [PMID 30804502]; USP39 (BioGRID) [PMID 30804502]; USP42 (BioGRID) [PMID 30804502]; USP48 (BioGRID) [PMID 27248496, 33903120]; USP7 (BioGRID) [PMID 27248496, 30804502].
H4C16 interacts with UTP15 (IntAct/BioGRID) [PMID 30021884]; UTP18 (BioGRID) [PMID 30804502]; UTP20 (BioGRID) [PMID 30804502]; UTP4 (BioGRID) [PMID 30804502]; UTRN (BioGRID) [PMID 27248496]; VAMP5 (BioGRID) [PMID 30804502]; VAPA (BioGRID) [PMID 30804502, 35271311]; VAPB (BioGRID) [PMID 30804502]; VARS1 (BioGRID) [PMID 27248496]; VCAM1 (IntAct/BioGRID) [PMID 19738201, 22623428]; VCP (BioGRID) [PMID 35562734]; VCPIP1 (BioGRID) [PMID 30804502]; VEZF1 (BioGRID) [PMID 30804502]; VHL (BIND/BioGRID) [PMID 15688037, 22234250, 30804502]; VIM (BioGRID) [PMID 27248496, 30804502]; VIRMA (BioGRID) [PMID 29507755]; VKORC1 (BioGRID) [PMID 30804502]; VPS72 (IntAct/BioGRID) [PMID 24463511, 30804502]; VRK1 (BioGRID) [PMID 28927264]; VRK2 (BioGRID) [PMID 30804502]; VRK3 (BioGRID) [PMID 28927264, 30804502]; VWF (IntAct/BioGRID) [PMID 30021884]; WAC (BioGRID) [PMID 30804502]; WBP2 (BioGRID) [PMID 27578003]; WDR18 (BioGRID) [PMID 30804502].
H4C16 interacts with WDR19 (BIND) [PMID 15616580]; WDR3 (BioGRID) [PMID 30804502]; WDR33 (BioGRID) [PMID 30804502]; WDR36 (BioGRID) [PMID 30804502]; WDR4 (IntAct/DIP/BioGRID) [PMID 26751069]; WDR43 (BioGRID) [PMID 30804502]; WDR5 (BioGRID) [PMID 24360965, 30804502, 33022573]; WDR75 (BioGRID) [PMID 30804502]; WDR76 (BioGRID) [PMID 27248496, 30804502, 31353912]; WDR77 (IntAct/DIP) [PMID 20951943, 23071334, 26912361]; WDR82 (BioGRID) [PMID 27248496, 30804502]; WDR89 (BioGRID) [PMID 30804502]; WIZ (BioGRID) [PMID 27248496, 30804502, 33961781]; WNK1 (BIND) [PMID 15616580]; WRN (BioGRID) [PMID 30804502]; WRNIP1 (BIND) [PMID 15688035]; WTAP (IntAct/BioGRID) [PMID 29507755, 30804502]; WWP1 (BioGRID) [PMID 35264565]; WWP2 (BioGRID) [PMID 25071155, 31048545]; WWTR1 (BioGRID) [PMID 30804502]; XAB2 (BioGRID) [PMID 30804502]; XPC (IntAct/BioGRID) [PMID 27248496, 28514442, 30804502, 33961781]; XPO1 (BioGRID) [PMID 27248496]; XPO7 (BioGRID) [PMID 22863883]; XRCC1 (BioGRID) [PMID 30804502].
H4C16 interacts with XRCC4 (BioGRID) [PMID 35831314]; XRCC5 (IntAct/BioGRID) [PMID 24463511, 27248496, 30804502]; XRCC6 (IntAct/BioGRID) [PMID 24463511, 27248496, 30804502]; XRN2 (BioGRID) [PMID 30804502]; YAF2 (BioGRID) [PMID 30804502]; YAP1 (BioGRID) [PMID 27684187, 30804502, 31501420]; YARS1 (BioGRID) [PMID 27248496]; YBX1 (BioGRID) [PMID 27248496]; YBX3 (BioGRID) [PMID 35831314]; YEATS2 (BioGRID) [PMID 30804502]; YEATS4 (BioGRID) [PMID 30804502]; YIPF5 (BioGRID) [PMID 30804502]; YLPM1 (BioGRID) [PMID 30804502]; YTHDC1 (BioGRID) [PMID 30804502]; YWHAB (BioGRID) [PMID 27248496]; YWHAE (BioGRID) [PMID 19766566, 20462248]; YWHAG (IntAct) [PMID 32814053]; YWHAQ (BioGRID) [PMID 15161933, 20618440, 27248496]; YWHAZ (IntAct/BioGRID) [PMID 15161933, 19766566, 20618440, 27248496]; YY1 (IntAct/BioGRID) [PMID 30021884, 30804502]; ZBED4 (BioGRID) [PMID 30804502]; ZBTB14 (BioGRID) [PMID 30804502]; ZBTB17 (BioGRID) [PMID 30804502]; ZBTB20 (BioGRID) [PMID 30804502]; ZBTB39 (BioGRID) [PMID 30804502].
H4C16 interacts with ZBTB44 (BioGRID) [PMID 30804502]; ZBTB7A (BioGRID) [PMID 30804502]; ZBTB7B (BioGRID) [PMID 30804502]; ZC3H11A (BioGRID) [PMID 30804502]; ZC3H13 (BioGRID) [PMID 30804502]; ZC3H14 (BioGRID) [PMID 30804502]; ZC3H18 (IntAct/BioGRID) [PMID 29298432, 30804502]; ZC3H8 (BioGRID) [PMID 30804502]; ZC3HAV1 (BioGRID) [PMID 30804502]; ZCCHC7 (BioGRID) [PMID 30804502]; ZCCHC8 (BioGRID) [PMID 30804502]; ZFAT (BIND) [PMID 15765097]; ZFC3H1 (BioGRID) [PMID 30804502]; ZFP64 (BioGRID) [PMID 30804502]; ZFR (BioGRID) [PMID 27248496, 30804502]; ZFX (BioGRID) [PMID 30804502]; ZIC5 (BioGRID) [PMID 30804502]; ZKSCAN8 (BioGRID) [PMID 30804502]; ZMYM2 (BioGRID) [PMID 27248496, 30804502]; ZMYM3 (BioGRID) [PMID 27248496, 30804502]; ZMYM4 (BioGRID) [PMID 30804502]; ZMYND11 (BioGRID) [PMID 25593309, 35705031]; ZMYND8 (BioGRID) [PMID 25593309, 26655721, 27248496, 30804502, 31753913]; ZNF106 (BioGRID) [PMID 30804502]; ZNF146 (BioGRID) [PMID 30804502].
H4C16 interacts with ZNF148 (BioGRID) [PMID 30804502]; ZNF205 (BioGRID) [PMID 30804502]; ZNF219 (BioGRID) [PMID 30804502]; ZNF221 (BioGRID) [PMID 30804502]; ZNF276 (BioGRID) [PMID 30804502]; ZNF281 (BioGRID) [PMID 30804502]; ZNF318 (BioGRID) [PMID 30804502]; ZNF319 (BioGRID) [PMID 30804502]; ZNF326 (BioGRID) [PMID 30804502]; ZNF330 (BioGRID) [PMID 34079125]; ZNF395 (BioGRID) [PMID 30804502]; ZNF48 (BioGRID) [PMID 30804502]; ZNF512B (BioGRID) [PMID 30804502, 33961781]; ZNF598 (BioGRID) [PMID 28685749]; ZNF609 (BioGRID) [PMID 30804502]; ZNF629 (BioGRID) [PMID 30804502]; ZNF638 (BioGRID) [PMID 30804502]; ZNF644 (BioGRID) [PMID 30804502]; ZNF668 (BioGRID) [PMID 30804502]; ZNF687 (BioGRID) [PMID 30804502]; ZNF727 (BioGRID) [PMID 29104064]; ZNF740 (BioGRID) [PMID 30804502]; ZNF768 (BioGRID) [PMID 30804502]; ZNF845 (BioGRID) [PMID 30804502]; ZNHIT1 (BioGRID) [PMID 30804502].
H4C16 interacts with ZRANB1 (BioGRID) [PMID 35944360]; ZSCAN21 (BioGRID) [PMID 30804502]; ZSCAN29 (BioGRID) [PMID 30804502]; ZSCAN30 (BioGRID) [PMID 30804502]; ZSCAN5A (BioGRID) [PMID 30804502]; ZYX (BioGRID) [PMID 22863883]; ZZZ3 (BioGRID) [PMID 30804502].
H4C16 is affected by double-stranded DNA (IntAct) [PMID 14681455, 20498094, 21812398, 24311584, 26694698]; double-stranded DNA fragment (IntAct) [PMID 14681455, 18097444, 23324462].
H4C16 is in a complex with ASF1A (CORUM) [PMID 14718166, 22407294]; ASF1B (CORUM) [PMID 14718166]; CALM1 (CORUM) [PMID 16522924]; CALM2 (CORUM) [PMID 16522924]; CALM3 (CORUM) [PMID 16522924]; CALR (CORUM) [PMID 16522924]; CDAN1 (CORUM) [PMID 22407294]; CENPA (IntAct/CORUM) [PMID 14681455, 18097444, 21478274, 23324462, 27499292]; CENPB (CORUM) [PMID 27499292]; CENPC (CORUM) [PMID 27499292]; CENPH (CORUM) [PMID 27499292]; CENPI (CORUM) [PMID 27499292]; CENPL (CORUM) [PMID 27499292]; CENPN (CORUM) [PMID 27499292]; CENPT (CORUM) [PMID 27499292]; CHAF1A (CORUM) [PMID 14718166]; CHAF1B (CORUM) [PMID 14718166]; CREBBP (CORUM) [PMID 15607978]; DNTT (CORUM) [PMID 12786946]; DNTTIP2 (CORUM) [PMID 12786946]; EIF3L (CORUM) [PMID 16522924]; H2AC1 (CORUM) [PMID 27499292]; H2AC20 (CORUM) [PMID 12786946]; H2AC4 (IntAct) [PMID 14681455, 18097444, 20498094, 21812398, 23324462, 26694698]; H2AC8 (IntAct) [PMID 14681455, 18097444, 20498094, 21812398, 23324462, 26694698].
H4C16 is in a complex with H2AX (CORUM) [PMID 16522924]; H2AZ1 (IntAct) [PMID 14681455, 24311584]; H2AZ2 (IntAct) [PMID 14681455, 24311584]; H2BC11 (IntAct) [PMID 14681455, 18097444, 20498094, 21812398, 23324462, 24311584 and 1 more]; H2BC14 (CORUM) [PMID 16522924]; H2BC21 (CORUM) [PMID 12786946]; H2BC26 (CORUM) [PMID 16522924]; H2BC3 (CORUM) [PMID 16522924, 27499292]; H3-3A (CORUM) [PMID 14718166]; H3-3B (CORUM) [PMID 14718166]; H3-4 (IntAct) [PMID 14681455, 20498094]; H3C1 (IntAct/CORUM) [PMID 12786946, 14681455, 14718166, 15607978, 21812398, 22407294 and 2 more]; H3C10 (IntAct/CORUM) [PMID 12786946, 14681455, 14718166, 15607978, 21812398, 22407294 and 2 more]; H3C11 (IntAct/CORUM) [PMID 12786946, 14681455, 14718166, 15607978, 21812398, 22407294 and 2 more]; H3C12 (IntAct/CORUM) [PMID 12786946, 14681455, 14718166, 15607978, 21812398, 22407294 and 2 more]; H3C13 (IntAct) [PMID 14681455, 26694698]; H3C14 (IntAct) [PMID 14681455, 26694698]; H3C15 (IntAct) [PMID 14681455, 26694698]; H3C2 (IntAct/CORUM) [PMID 12786946, 14681455, 14718166, 15607978, 21812398, 22407294 and 2 more]; H3C3 (IntAct/CORUM) [PMID 12786946, 14681455, 14718166, 15607978, 21812398, 22407294 and 2 more]; H3C4 (IntAct/CORUM) [PMID 12786946, 14681455, 14718166, 15607978, 21812398, 22407294 and 2 more]; H3C6 (IntAct/CORUM) [PMID 12786946, 14681455, 14718166, 15607978, 21812398, 22407294 and 2 more]; H3C7 (IntAct/CORUM) [PMID 12786946, 14681455, 14718166, 15607978, 21812398, 22407294 and 2 more]; H3C8 (IntAct/CORUM) [PMID 12786946, 14681455, 14718166, 15607978, 21812398, 22407294 and 2 more]; HAT1 (CORUM) [PMID 14718166].
H4C16 is in a complex with HES1 (CORUM) [PMID 15607978]; HIRA (CORUM) [PMID 14718166]; HJURP (CORUM) [PMID 21478274, 27499292]; HNRNPR (CORUM) [PMID 16522924]; HSPA5 (CORUM) [PMID 16522924]; IPO4 (CORUM) [PMID 14718166, 22407294]; KAT2B (CORUM) [PMID 15607978]; MCM2 (CORUM) [PMID 26186914]; NASP (CORUM) [PMID 14718166]; NONO (CORUM) [PMID 15607978]; NPM1 (CORUM) [PMID 16522924]; PABPC1 (CORUM) [PMID 16522924]; PARP1 (CORUM) [PMID 15607978]; POLR2A (CORUM) [PMID 15607978]; PTCD3 (CORUM) [PMID 16522924]; RBBP4 (CORUM) [PMID 14718166]; RSF1 (CORUM) [PMID 27499292]; SRC (CORUM) [PMID 15607978]; SRSF1 (CORUM) [PMID 26186914]; SSB (CORUM) [PMID 16522924]; SSRP1 (CORUM) [PMID 16522924, 27499292]; SUPT16H (CORUM) [PMID 16522924, 27499292]; YBX3 (CORUM) [PMID 16522924].